# growth hormone secreting pituitary adenoma 2

Organism: Rattus norvegicus
Source: Rat Genome Database disease ontology annotations
Evidence codes: ISO sequence orthology

A growth hormone secreting pituitary adenoma characterized by adult-onset sporadic acromegaly and somatic somatotropinoma that has material basis in mutation in the GPR101 gene on chromosome Xq26.3.

Genes annotated directly (1):
- Gpr101 (G protein-coupled receptor 101): ISO from OMIM; ISO from ClinVar PMID:25741868

Identifier: DOID:0112007
Synonyms: ACROMEGALY DUE TO PITUITARY ADENOMA 2; GH-secreting pituitary adenoma 2; GPR101-RELATED CONDITION; PAGH2; PITA2; X-linked acromegaly
Parent terms: is a growth hormone secreting pituitary adenoma
